Organism: Sus scrofa
Source: Gene Ontology annotations
Aspect: biological process
Evidence codes: IEA electronic annotation

Genes annotated directly (2):
- RAD51 (RAD51 recombinase): involved in, IEA
- BRCA2 (BRCA2 DNA repair associated): involved in, IEA

GO term: mitotic recombination-dependent replication fork processing
Replication fork processing that includes recombination between DNA near the arrested fork and homologous sequences. Proteins involved in homologous recombination are required for replication restart.
Identifier: GO:1990426
Synonyms: homologous recombination-dependent replication fork processing; mitotic recombination involved in collapsed replication fork processing; mitotic recombination involved in recovery from replication fork arrest; mitotic recombination involved in recovery from replication fork stalling
Parent terms: is a replication fork processing; is a mitotic DNA replication maintenance of fidelity
